GO term: nuclear pore
Species: Macaca mulatta
Database: Gene Ontology annotations
Description: A protein complex providing a discrete opening in the nuclear envelope of a eukaryotic cell, where the inner and outer nuclear membranes are joined.
Identifier: GO:0005643
Synonyms: NPC; nuclear pore complex; nucleopore
Parent terms: is a nuclear protein-containing complex; part of nuclear envelope
Child terms with annotated genes: nuclear pore outer ring (8); nuclear pore inner ring (3); nuclear pore central transport channel (5); nuclear pore cytoplasmic filaments (3); nuclear pore nuclear basket (11); nuclear pore transmembrane ring (1); cytoplasmic side of nuclear pore (1)
Aspect: cellular component
Evidence codes: IBA biological aspect of ancestor; IEA electronic annotation

Genes annotated directly (2):
- XPOT (exportin for tRNA): part of, IBA | colocalizes with, IEA
- AHCTF1 (AT-hook containing transcription factor 1): colocalizes with, IEA

Genes annotated directly: part of, IEA (44):
- GLE1 (GLE1 RNA export mediator)
- CHMP2B (charged multivesicular body protein 2B)
- NUP205 (nucleoporin 205)
- SNUPN (snurportin 1)
- NDC1 (NDC1 transmembrane nucleoporin)
- NUP107 (nucleoporin 107)
- NUP155 (nucleoporin 155)
- NUP42 (nucleoporin 42)
- CHMP7 (charged multivesicular body protein 7)
- CHMP4C (charged multivesicular body protein 4C)
- A0A1D5QK65
- NUP133 (nucleoporin 133)
- MX2 (MX dynamin like GTPase 2)
- CHMP6 (charged multivesicular body protein 6)
- NXF1 (nuclear RNA export factor 1)
- A0A5F8A6J7
- CHMP4A (charged multivesicular body protein 4A)
- NUP62 (nucleoporin 62)
- MCM3AP (minichromosome maintenance complex component 3 associated protein)
- TM9SF1 (transmembrane 9 superfamily member 1)
- IMP3 (IMP U3 small nucleolar ribonucleoprotein 3)
- NUP35 (nucleoporin 35)
- CHMP3 (charged multivesicular body protein 3)
- NUP98 (nucleoporin 98 and 96 precursor)
- CHMP4B (charged multivesicular body protein 4B)
- CEP192 (centrosomal protein 192)
- NUP54 (nucleoporin 54)
- SEC13 (SEC13 homolog, nuclear pore and COPII coat complex component)
- NXT1 (nuclear transport factor 2 like export factor 1)
- NUP37 (nucleoporin 37)
- PCID2 (PCI domain containing 2)
- SEH1L (SEH1 like nucleoporin)
- SENP2 (SUMO specific peptidase 2)
- CHMP1B (charged multivesicular body protein 1B)
- CHMP5 (charged multivesicular body protein 5)
- CETN3 (centrin 3)
- NUP85 (nucleoporin 85)
- PARP11 (poly(ADP-ribose) polymerase family member 11)
- BICD2 (BICD cargo adaptor 2)
- NUP188 (nucleoporin 188)
- NUTF2 (nuclear transport factor 2)
- CHMP2A (charged multivesicular body protein 2A)
- ENY2 (ENY2 transcription and export complex 2 subunit)
- NUP62CL (nucleoporin 62 C-terminal like)

Genes annotated directly: part of, IBA (9):
- RANBP3 (RAN binding protein 3)
- RANBP1 (RAN binding protein 1)
- POM121C (POM121 transmembrane nucleoporin C)
- RANBP17 (RAN binding protein 17)
- NUP210 (nucleoporin 210)
- NPAP1 (nuclear pore associated protein 1)
- XPO4 (exportin 4)
- RAN (RAN, member RAS oncogene family)
- RANBP3L (RAN binding protein 3 like)

Genes annotated directly: part of, IBA; IEA (6):
- NUP160 (nucleoporin 160)
- NUP50 (nucleoporin 50)
- NUP88 (nucleoporin 88)
- NUP93 (nucleoporin 93)
- RAE1 (ribonucleic acid export 1)
- RANBP2 (RAN binding protein 2)

Genes annotated directly: part of, IEA; IBA (6):
TPR NUP153 NUP214 NUP58 XPO7 AAAS

Further genes annotated to more specific terms (4):
- MAD1L1 (mitotic arrest deficient 1 like 1)
- NUP43 (nucleoporin 43)
- NXT2 (nuclear transport factor 2 like export factor 2)
- ZC3HC1 (zinc finger C3HC-type containing 1)
